Transcription factor: POU2F1 (POU class 2 homeobox 1) (part 1 of 2)
Species: Homo sapiens
Database: TFLink, small- and large-scale evidence

Targets (7006):
THAP8, PHC2, SCN4B, REL, SLC22A4, PCLAF, ZNF664, TMEM39A, NUP205, DDX3X, PDZD2, NAE1, DAND5, NSMCE3, ARID1A, TMEM160, PAQR4, HORMAD2, GARIN2, ATXN1L, PTK6, NUP42, SETD7, PKD2, RGS9,
GHDC, MRPS31, IFRD2, ZNF580, MGST3, CCDC144NL, ALG3, TUBB4B, KIFBP, PDE4A, CCDC77, SCNN1A, PPP2R5E, ZDHHC4, CAPN2, IFT20, CCDC107, TP53INP2, NCAPG, RFFL, C4orf33, GAA, SLC25A13, AGBL2, UBE2C,
UTP20, EMC6, AP3M1, DLL4, ZNF230, PLPP1, LTN1, CCDC159, SMPDL3B, PMPCB, GTPBP8, PDP2, BRAF, GADD45G, PPP2R5D, OR4B1, CLIP2, NCLN, PPP1R3D, RPLP2, SNED1, SRD5A1, CHMP6, USP46, MED12,
CUTA, KIFC2, RSPH3, SPG7, PLAC8, LTBP4, CDH3, ANAPC1, CDNF, G3BP1, C1orf21, CCDC142, TAB3, MYCN, PRR15L, DNAH5, HLX, USP36, TBC1D19, PPP1CB, INAFM1, MMAB, ZNF597, ICE1, INPP5J,
DPH3, VPS33B, RAPGEFL1, ZNF653, SEMA4B, PRDM6, ITGAE, TIPARP, SLC51A, VAMP4, DUSP16, EIF5A, MKLN1, DERL1, DNAJB4, PPP1R18, PTCD2, CDK12, RFWD3, CREB3L4, HBG1, SLC35A1, NOLC1, HERC5, ZMAT2,
PUS10, OS9, NUBP2, MZF1, ZNF441, CAPN10, DHX33, POLR3F, HIC1, TRAV40, ARHGEF10, SOD3, ZNF790, SLC1A3, SNX13, XDH, CHD8, PRKACB, RRP12, SLC25A44, ANK3, TAGLN2, SLC25A23, RPF2, SRRM4,
MAPK7, MACIR, PIAS1, C1D, ABHD13, TMEM209, NANP, MBTPS1, ZSWIM3, ZNF625-ZNF20, CFAP95, DHX34, DEPTOR, PATJ, FRMD4B, PCTP, ZBTB8A, MALT1, INS, HYCC1, UBE2W, MFN2, COL11A1, SLC11A2, UBXN7,
NDUFA6, NKIRAS1, RBM27, KCNQ2, LTAP1, BAIAP3, SNX4, EOLA1, EIF4A1, INO80, KLC1, AHRR, UQCC4, ZMYND8, UMPS, FAM76A, NAXD, RANBP3L, ATPAF2, DRC2, ZC3H10, PTPN21, ABHD18, NBPF1, ZSCAN31,
PRUNE1, DMXL2, TLR4, SACK1D, CTSH, CRB3, LMAN2L, MTR, KIAA1143, EIF4H, PIGF, RBM47, MTMR4, CAPNS1, DENND4A, ZSCAN25, PRDX4, GTPBP1, MRPL9, EIF2AK3, SPAG17, CPT2, CHN1, PRKAB2, MRPL3,
KASH5, TBC1D5, SBNO2, FSBP, KLK4, ARL6IP1, SLC27A5, GPATCH8, MCM3, METAP2, ITGA9, TEX2, SRI, SPAG9, PSEN1, RBBP5, SH2D4A, CEP55, FMO5, MAF, KANSL2, SLIRP, ZNF727, ZDHHC6, HSD11B1L,
ATF7, ALKBH6, SLC9A5, MVK, LEPROT, NLRX1, ENDOG, UGT2B11, ANKDD1B, ANP32A, EIF3I, DTD1, PIK3R2, C9orf72, GEMIN6, NHSL3, ERCC6, CLEC16A, RNF7, VAC14, GADD45B, CYP39A1, KCTD14, SND1, TWNK,
MICOS10, MRPL51, MRPL36, PHTF2, ZMYM3, OSCP1, TNRC6A, MRPS12, FGF18, EFHB, METTL2B, LATS2, AAAS, VSIG10, PBX1, GPRC5B, FBXO46, BAZ1A, CIAO2A, CD19, PYCR3, RBM4, PPP1R7, LAMA3, AFF1,
CCDC174, TRIOBP, IMPA1, CAPZA2, MYL5, FDXR, TRABD2A, PSMA3, CHRAC1, POP1, KCNN3, TMEM109, SON, GOSR1, CACYBP, MAN2B2, ATP5MF, SNRNP70, SEPTIN2, GABRA6, KPNA6, AHR, KIAA0408, SIK2, CCNB1IP1,
PRR3, VNN2, IK, HOMEZ, CPSF2, TM4SF5, GHITM, POLR1H, ZNF417, ANKRD49, STX3, YPEL5, HELLS, SRRM1, CFAP52, SRA1, GLB1, PRKRIP1, EIF4ENIF1, DAD1, NINL, GDI2, DGKA, DCAF13, APC,
ATP6V1G2, ADAP2, RBBP4, SEPTIN9, TLCD4-RWDD3, TM9SF2, ARFIP1, PHF23, LRRK1, OGT, ZNF737, CHRNE, PIK3R5, N4BP1, PIGC, LIG3, PPP4R3B, BZW1, SELENOI, EML6, KIF22, C6orf89, HTATSF1, PBLD, PFKFB2,
TTI2, ZNF582, ANKHD1-EIF4EBP3, SYBU, NFATC3, NR1H4, LRIG3, KLHDC8A, NARF, BPHL, RBFOX2, ZNF502, GGA3, DIAPH3, SYNE1, STAMBP, CKLF-CMTM1, PTGES3L, EIF4G2, SETDB2, ZNF335, SLC38A11, H2BC14, WNK1, TTF2,
CNOT12, C19orf12, DDX27, YME1L1, RAD54L, ATP5MC1, SNPH, FOXO3, GDF11, DCPH1, MAPK8, SMIM19, MISO1, PCBP2, XPNPEP3, CRIPT, RPAIN, UBE3D, ZNF605, EEIG2, ZNF133, VPS13B, LONP1, SEC61G, CIC,
ZNF565, ZNF141, TNRC18, ZNF564, BYSL, PRMT5, BLOC1S1, PSME3IP1, EFCAB10, PRCP, DRC3, TSSC4, IL5RA, CDC27, KAT7, NOAZFP, MMRN1, FAN1, STXBP4, GCDH, COMMD3-BMI1, TMX4, ZNF721, MAD1L1, PSMG3,
SLC35D2, SLC25A42, ZNF267, DUSP10, NEDD4, RCAN2, HMGN1, ZNF519, AP4E1, DNAH2, EMC8, TIMM22, RPTOR, SLC3A2, NUDT13, IRX3, ELP4, CDC16, MAP4K2, LSM10, RPL22, LRP3, IL17RB, PCSK2, PSMD1,
GOPC, NPAS1, TRAPPC13, NUP43, ASPH, EXOC3, WASHC4, TYSND1, KLHL20, RPS7, ZNF148, ALCAM, ZFAND5, ATP5F1B, SERINC2, POLM, UBB, DTL, SUGP1, KDM3B, WDR74, HCRTR2, YIF1A, ZNF529, FGF23,
ZNF556, C12orf60, BOD1, SEC24D, ZNF92, UBQLN4, ARL5A, LRRC49, ITSN1, ROCK2, CCNI2, HMOX2, POLR3C, COXFA4, IMP3, TNRC6B, COX17, CTDNEP1, SPACA5, PEBP1, ENDOV, ZNF420, TRMT61B, RFX5, ZBED11,
RHOA, RAB6A, NOP58, GRPEL1, SH3GL3, PGBD3, HK1, FAM174B, MIOS, THUMPD1, OARD1, GLYR1, DCTN2, CBX1, ABRACL, LARS1, TSEN15, ST13, TRMT1L, PEX13, GLOD4, ALDH18A1, CCDC91, FXR2, SLC16A3,
MCF2L, IRX2-DT, EDEM1, DHX16, HNRNPH1, YBX2, MED19, QRICH1, TTLL5, UFD1, ZNF510, LINGO1, GET3, UBR1, HDIP1, C6orf62, ACYP2, FNBP4, ITFG2, MCTP1, POT1, CADPS2, RGS16, BIVM, KCTD7,
COA4, AGMO, EXD2, ANKRD11, ATP6V0A1, ATXN7L3B, PITPNM2, RNF5, MTUS1, UQCRB, C17orf75, USP4, ARMC5, FIZ1, ERVK3-1, DNAJC24, TRIM16, NFRKB, KHDRBS2, SAC3D1, SECISBP2L, HOXC10, TAS1R1, RPL26L1, SCRN3,
ZNF416, RAVER1, C12orf76, CDC37, TRAPPC11, SLC19A2, SLC35E1, KCNK1, CSDE1, CKAP2L, MYH10, FAM161A, GLDC, ZBTB20, ZBTB10, CHUK, H2BC13, ASF1B, PIWIL2, DNA2, TRA2B, RBSN, TMX2, GDAP1, GCFC2,
TIGD4, KDM5D, GRK6, LRRC3B, AP4S1, MED23, DNAJC19, DNM3, TLN1, PCDHA13, ODAD1, MYO15A, IKZF5, MCOLN2, USPL1, IZUMO1, KCND2, AREL1, MORC2, ZNF292, NDUFC1, ABCA7, C5, SEL1L, CHEK2,
H4C1, ART5, GABARAPL1, AP1AR, ZNF385A, B4GALT4, MCRIP2, TEX48, LHX1, RAD51AP1, DERL2, GARIN5A, CEP152, EXOC6B, PTPA, BTBD10, MORN5, UBXN2A, PALS1, MTMR9, RPL39L, AASDH, RPL23, RAB27B, WASF2,
NFATC2IP, WDFY3, ATP8B2, LMF2, MYL12A, CCDC149, CPE, PSMB9, SGSM2, PAIP2B, SEPTIN12, PIK3C3, HS2ST1, EPN3, PLEKHG2, AQP11, HAGH, GCNT2, NKAPD1, ZNF273, PIH1D2, GAS2, SAMM50, SERINC1, RXFP4,
MAD2L2, SSBP1, VWF, CBX5, RPS6KA4, GPC1, USP53, GTF3C3, NCEH1, TCF19, NECAP1, MRPL37, ARPC5L, MRPS10, ZNF112, AARS2, TMEM60, LAMB2, EIF3L, CRTC2, TMED10, DERPC, CORO1C, CLCN3, TAX1BP3,
AGBL3, ALPK1, TRIB1, ELP3, UBXN11, MIGA2, NOL3, NBPF3, FAM24B, PEAK1, LRRCC1, CENPW, POU2F2, MME, PSD, CDKL4, NOP9, MACO1, EVPL, AMIGO3, BCL2L1, ANKHD1, MOSPD3, KYAT3, AP2M1,
RABEP2, FLYWCH1, EGR2, IPO8, SOX5, YARS1, ZNF45, PMM1, HSPB6, SYCP3, GLO1, DNASE1, LSM8, TMEM192, FOCAD, MEX3C, DNAJC17, THADA, UBA52, ZNF251, CNTD1, DHX37, C11orf98, ALDH6A1, SOX6,
RPL30, ZNF226, CFAP206, STARD13, LARGE1, BTBD18, SDE2, PROM2, DEXI, CLSTN2, MCM4, CAPRIN1, ERBB4, ABCC10, LRRC71, NEDD8-MDP1, IPCEF1, USP21, CD164, RPS6KC1, UBE2E3, DMAP1, NUP50, LGALS3BP, EVI5,
RAD51B, RPL14, MFSD6, ODAD4, FUS, NKX2-3, SPRED2, MED22, TPX2, CYB5B, CKAP2, ZNF37A, ANXA4, HNRNPUL2, SLC4A1AP, MTPN, BAK1, ASB7, FAM149B1, CALM1, RIOK1, TRAK2, CD53, ZC2HC1C, PTBP2,
ESRRG, SYT12, AP3B2, HEATR3, SAP18, PLXNB3, PTPRK, RPL12, HNRNPR, P4HA3, VAV1, HSPBAP1, KANSL1L, POLRMT, IARS2, VASH2, PSMD9, VGLL4, YOD1, SKIC3, FMO4, SEM1, SMKR1, IPO11, GIPC1,
RDH5, SFSWAP, RBM26, MC4R, THTPA, PAF1, PGGT1B, FAM228B, SMARCD2, ANGPT1, USP20, FAM53C, PSORS1C1, BAG3, DDX19A, HSF2, CNTN1, TLE4, OSCAR, EEF1E1, RNF138, SMARCA2, TMEM170A, PCDHB10, GNG5,
CAPRIN2, BRMS1L, MAN1A2, HOXC5, ZGRF1, SPATS2L, TMEM242, CABIN1, PSMA6, C2orf72, DCTN1, DROSHA, AGBL5, CCT8, SNX27, SSR3, PRPF31, TSNAX-DISC1, NEU1, ABCB1, CTSS, MAST4, ZNF257, MOK, ABCD4,
CDC6, UTP18, FBXL19, MLPH, MARK3, DNMT1, PCDHGA6, HADHB, VXN, FOLH1, ABHD16A, CYB561A3, PHLDB2, TRAK1, CHRNA5, PAXBP1, CCDC14, ULK4, SLC4A2, PSMA1, NDUFAF7, ZSWIM1, VPS8, MRPS18B, MPND,
OPTN, SRSF3, NDST4, MSANTD4, TSEN34, HINT3, MORF4L2, GOLPH3L, SPRED3, ZFP1, GALNT12, TAF3, GLI3, EGF, PHLPP2, RCHY1, BCL6, SMIM15, IFT38, RPL13A, MRPL47, NRDC, RASAL2, SNAP23, PRP4K,
GNAI1, METTL23, UBALD2, CCDC125, DIXDC1, KCNN2, ARPC5, STK38L, SMARCAL1, STARD4, PLD3, GNA14, EHBP1, F11R, PRR5, PRAF2, UTP14A, AFG2B, SCAI, THAP10, TK1, TBC1D20, TBC1D4, TRADD, C2CD5,
HOXC13, AFMID, FSTL5, SF1, QTMAN, ST3GAL2, ILF2, TMEM79, ZNF518A, INPP5B, IFI35, WWTR1, CCKBR, TBL3, CDK1, DMAC2L, VPS36, SAP30, SERPINI1, BZW2, DYNLT1, SLC39A13, SUB1, CDK13, RABGGTA,
SKIC2, FAF1, UBE2V1, SASS6, SRP54, ZNF431, EPG5, NACA, ACOT8, ATF2, DNAJB12, NAA16, BCL2L2, STYK1, STX19, TIAL1, NOS3, HECTD4, DDHD2, EEF1B2, BTBD3, BCL2L12, ZNF223, ZBTB11, TAF15,
HSPA14, KIAA0586, RERGL, DUSP7, LARP1B, JUND, DVL2, TBL1Y, AUP1, TMEM132A, ZMAT5, ELAVL1, RAB39A, LMTK2, TOR2A, CCAR1, LIAS, GRIP2, FOXL1, CAPN7, TMX1, PSMD10, COPS2, SET, KNL1,
KCTD2, SMC2, METTL1, SNRPE, NHLH1, TBX18, FRY, NDC1, SLC35A5, ZNF708, TAPT1, RITA1, FUBP1, ZNF284, TM2D2, PLSCR4, PLCG2, PPP1R10, RFC3, CCDC71L, ADGRE3, RNASEK, GSTM2, CYB5R5, FAXC,
UBE4A, TRIM28, LGR5, NXT1, ITPKC, ZNF451, CCDC183, TCF3, ZNF433, CLC, PMF1, UBASH3B, ERCC1, GPR137, BET1, MLH3, GUCD1, WTAP, RPUSD3, RBM41, KXD1, FBXO2, TMEM126B, CLDND1, GTPBP2,
PHLPP1, SPATA13, MIF, ZFP28, CFAP418, AVPR1B, MAPKBP1, ZNF728, CABYR, ZNF48, TASOR, RSF1, MDN1, RP1, DLG4, RPF1, RMP64, BTBD1, RMND5A, TBX15, SEC14L2, GDAP2, SNX16, TFB2M, CASKIN2,
CEP57L1, IRF9, ZMPSTE24, GSPT1, IGLV3-19, ZNF432, HSPA9, NSUN6, NHSL1, MTRF1L, NOTCH1, PCCA, ZC3H11A, VPS37C, ZNF77, DNAAF4, PARP10, PDK4, CGRRF1, TARDBP, UFC1, ZC4H2, ZNF610, EIF3K, ASCC2,
TAF8, ZNF460, ZNF782, CHMP2A, LPIN1, GART, TEF, DPH2, HEXB, PNISR, CDK8, LAPTM4A, RALGAPB, NRP1, AKR1C3, MOB1A, VIRMA, EBAG9, NUP54, ERCC5, BTBD7, DET1, SPATA1, BRD8, ADGRF1,
EPB41L4A, ARMH4, MLXIPL, GLRX5, ARL13B, CARS2, C1R, MEGF8, PHF21B, MSANTD3, MDM4, PLPPR1, SELENOM, CYLD, GTF2F2, KLHL5, DYNC1H1, BOLA1, IL2RA, SEC31A, ABCC12, ISCA1, LDAF1, HLTF, PCF11,
FRA10AC1, GSR, ZNF66, SBK1, IGHV1OR21-1, VGF, ZNF175, ACBD3, SAMD4B, SEPSECS, TXNIP, ABHD12, RYR2, DAZAP1, TNK1, PLXDC1, MED1, RUVBL2, PLEKHA2, CDKL3, KIF15, IBTK, EXOSC1, NUSAP1, NT5C3A,
DAG1, SLC39A1, SPINT2, KLK2, FDXACB1, TATDN2, LRATD2, HMGA1, CAPN15, TMEM67, NDUFAF5, ZNF586, CCDC3, RIPK1, TRIM24, FUCA1, PISD, LSM11, LSG1, ABRAXAS2, TAF11, CERT1, FNDC11, ANGPTL8, SUSD1,
LGI4, TBX3, CLK3, SPC24, MRI1, SMIM26, HEXIM1, LAPTM4B, RACGAP1, TTC29, MMACHC, ZNF213, NOP14, BTAF1, NUDT6, CYP51A1, USO1, PRMT9, ACSM1, BCAS2, PEX14, NFAT5, RABIF, AGO1, ZNF286A,
PFKFB4, EIF4E3, ARL4A, KMT5A, INTS3, RPL17-C18orf32, KIF2C, INSL6, GUCY1B1, HMGCL, ARHGEF7, BCLAF1, GRM1, MOB1B, DRG1, PRDM1, SSX2IP, H2AC11, HNRNPUL2-BSCL2, C1orf210, OSBPL11, MFSD8, ARHGAP5, GRHL2, DDI2,
TERF2IP, TICAM2, CDC37L1, COQ10B, NDUFB6, MYLK, KRT4, CFAP91, ECE2, ZNF724, NOS2, IPO7, RBM39, RPL23A, SEMA3B, ULK2, SEC22B, KIAA0930, SLC35B4, SEPTIN8, PPFIBP2, MICOS13, PDRG1, TMC4, TRAPPC2L,
RHOC, SRP19, PITX1, HNRNPF, SLX4IP, ECH1, LURAP1, FZD5, KRT10, KLHDC9, TARS2, MYBBP1A, ZNF619, ADAM17, HTR1A, COL9A3, MALSU1, ABHD2, MRPL13, VARS2, USP54, ANKS1A, SPAST, EHBP1L1, ARV1,
NDUFB3, HGSNAT, ABHD5, RAF1, VPS13D, CRPPA, SF3B4, SNRNP48, SLC7A11, ZNF622, ZNF234, PRR14, SMNDC1, IFT81, RIC8A, ATCAY, MIB2, NFKBID, TMEM97, TAF1B, PAAF1, ZBTB4, DSTYK, COX7B, SNX12,
UBIAD1, PEX1, TTI1, RABGEF1, CASTOR3P, RIF1, CARF, FAM107B, FOSB, SLC4A7, ASPHD1, ABCG2, NONO, RIOK2, ZFP91, RO60, ZNF382, SRPRA, HDAC9, WDR24, APOBEC4, ZNF543, HOXC9, FBXL15, USH2A,
ELOF1, PALM3, SOCS3, ZBTB43, SYT4, DENR, TBC1D22A, CRTAM, ATP5MC2, GPRC5C, ZNF837, CFAP119, ZNF462, DDAH1, CSTF3, ENPP2, MAML3, PSMC5, HSPB8, TBL2, SDAD1, VPS72, MAPK10, PRICKLE2, C5orf22,
VWA3B, CDH26, PRR14L, RTTN, TSPAN33, CNP, MAPT, NEMP1, DKK2, CNOT8, ATG12, OSGEPL1, ZNF189, NRK, NFYA, ARID4B, STN1, AKAP1, SPATA20, POLR2E, MMP16, BEST1, FAM8A1, FAM110B, ZNF195,
CFAP20, COQ3, GAS1, PPFIA1, NAF1, TADA1, TEX38, ALKBH1, JADE1, UNC45A, LYN, CHPT1, RC3H2, GTF2E1, TRAFD1, RLF, FAM110A, NDUFB4, ANKMY2, EPHB1, SH3D19, SPRY4, H2BC18, CCM2, DLAT,
SFXN3, EXOSC3, SF3A2, RNPEP, WDR70, PAAT, MRPS7, EXTL2, ESRP2, UEVLD, PSMB8, POLR2J3, GSS, YKT6, SUCNR1, GALNT9, CCNJL, BSG, PXMP2, KBTBD3, DHCR24, EPRS1, RDH13, KIDINS220, GNL3,
APBB3, PABIR1, TMED1, CCNE2, ZNF761, LITAF, RPS6KB2, C5orf15, ID1, GNPAT, MRPL27, PHPT1, PTPN23, BLOC1S3, ZNF570, OSER1, BCS1L, DCAF6, NF2, ZNF778, ASTE1, VEGFA, APLP2, GINS4, COL25A1,
GRK4, MED11, TPM4, GPN2, ELOB, CLYBL, AMBRA1, H2AC20, CACTIN, DDX46, PCGF6, CTXND1, SNRPD2, TIPRL, EIF1AY, SH3TC1, ATPAF1, ZFP64, MCTP2, NAGA, HOXA6, ZFP30, SEC63, FLT3LG, INO80B,
SAXO4, TSLIG2, TBCK, C11orf71, CFAP97, SENP1, NUDT16, KMT2C, SAMD13, NADSYN1, PUM1, NOP16, KCNE4, POC1B-GALNT4, COX7A2, CCDC121, IRF3, IGLV2-18, KDM4C, WDR4, COPZ1, SPATA17, PTK2B, C12orf43, TMEM186,
VMP1, CGN, VWA2, POLR3B, MTIF2, BBS7, SREBF1, POFUT3, FURIN, ZNF773, HOGA1, FBXL17, CALHM4, TMOD3, SPIN4, RASL11A, TRIM45, SAMD3, FCHO1, SMC3, SWI5, DBP, CXCL17, ATP2A1, RRS1,
ARHGEF17, CTNS, JADE2, PTGIR, SCAF11, FAM47E, FH, DCUN1D3, PPP3CB, TAF1, RIOK3, KCTD18, GMNN, ZMYM2, RNF13, TRERF1, SLC50A1, DQX1, CIPC, PIK3C2B, HMGCR, DMRTA1, FAM234B, DHX58, ETV5,
TOP3A, STAMBPL1, CYP2R1, ICAM5, KDM1A, DRC7, SNAP47, TVP23B, RPAP2, ZNF277, METTL25B, TRAPPC6B, EGLN3, MON1A, MTERF4, TPST1, AP1M1, NPR3, EFR3A, SNAI2, CFAP298, TAF1D, BAG1, AKR1C4, SHPRH,
ZSCAN21, H2BC3, PLEKHF2, ZNF343, BFAR, DLX1, HMG20A, XPC, ZNF17, ENOX2, RPS14, HMBOX1, SEC14L1, PIGN, SELENOK, SMG5, SLC39A10, KCNMB4, MAGED1, HSPA1A, R3HDM2, SHOC2, ANKUB1, PPP2CA, ADD3,
PTAR1, TOMM5, PRRC2A, NFIC, LSR, NUP98, TOMM7, TUFM, RSBN1, DENND4C, SLC30A7, TOMM40L, MAPK1, HACD2, MRPL12, RELCH, FAT1, PRORP, MSL3, ZNF844, LRIF1, DPY19L2, APEX2, PDCD6, SHC1,
DPYD, DUOX2, POLR1G, ERBB3, KANK1, CREB3L3, REXO5, ABT1, RAB30, BCKDHA, HERC3, PLAA, ABCA12, EIF2S3, LMNA, RPL26, CENPU, CDC20, FRYL, CD300LB, ZNF691, NOP2, IGLV11-55, GPATCH11, SNX8,
EXOC3L4, SRFBP1, FGL1, DUSP3, CFAP68, SCAMP2, ZNF140, MRRF, STRIP2, SNUPN, PPFIA2, SPATA16, PPM1N, USP40, MT-ATP6, EVI5L, TLL1, SLC2A8, SANBR, FARS2, KCNT2, RERE, SEC61B, ZBTB25, LRRFIP2,
SRP9, TTLL1, DCAF15, CHMP4A, SLC41A2, CMC1, CARD17P, ANKRD28, GEMIN2, RASSF5, BORCS7, DDX20, PLOD1, DNM1L, ZNF536, KBTBD6, SRSF6, CALR, TATDN3, STAT6, GTPBP3, CFAP298-TCP10L, CABP1, PTGDS, GALNS,
HPCA, SATB1, POU6F2, ARHGAP32, CEP89, TOP1MT, TST, EP300, CDKN2C, TDRD10, MUS81, H2BC17, NIPAL3, DARS2, LACTB, CCPG1, DNAJC22, ATF3, SHLD1, BIRC2, TRAPPC12, CEP78, NAGLU, BANP, NUDT9,
IGSF3, UMAD1, DNTTIP2, DOP1B, NAA38, ZNF107, APBA3, GRM5, DNAJC25, AP1G1, RB1CC1, CISD3, STX18, ZFHX3, AKIRIN2, ITPR2, GPR162, BCAN, TLR10, ZNF578, CEP95, MOV10L1, ZBTB35, PLXNB1, GID4,
TBC1D2B, MTMR11, KDELR2, HELQ, FN3KRP, SIRT2, ZSCAN18, CDC40, RUNDC3A, TTC28, RAB3A, TDP1, TEX19, CLNK, STARD3, CCT2, TTC9C, ARSG, SUGCT, FARP2, GATM, SOS1, RNF43, TINF2, TPP2,
NDUFA3, RUMY2, MBTPS2, GINS3, PLAC1, CREBZF, TBPL1, FAM174A, PTCD1, BMP4, USP49, TCEANC2, ANKS1B, CFAP54, ATP2B2, PPIE, ASH1L, SLC30A6, NDUFS3, GLYATL1, POU2F3, NDRG1, PTPN14, CREB3, ATP6V1G2-DDX39B,
PPM1J, ASB1, ADNP, NRTN, RABGGTB, ACP3, FNDC3B, PLTP, CEP85, ZNF146, MYH9, IFT22, NFIA, BCL10, HELT, YIF1B, ATP13A2, USP45, AHSA1, DPP9, TDG, AFG1L, ACIN1, CDIN1, ZFAND6,
LENG8, JUP, ATRAID, GSTA4, CACNA2D1, SSR4, FBXO31, CENPM, CSMD3, TMEM51, YIPF4, PPP1R13L, SCYL2, MTF2, FLAD1, STAG1, MMP17, NUCB1, U2AF2, CHCHD10, MC1R, DRAP1, NICN1, DNAJB11, POC5,
SH2B1, POTEF, RPL36A, MMS22L, RNMT, PHF7, APOD, TYMS, TOP3B, TUBD1, PSIP1, GABPB2, UQCRQ, TTC31, ZNF646, LSM6, SERP1, TRAPPC6A, MDP1, OSBPL10, CRK, ALDH3A2, PIM2, COASY, FMN2,
MANSC1, B2M, DPF1, IER2, CLTC, ANO8, SP1, MYO6, ALDH16A1, ZC3H15, SOD2, TMEM9, WDR64, ITGA7, RTEL1-TNFRSF6B, AKT1S1, GMDS, KPNA2, PCNP, CCT5, NAT1, ANO10, GRB2, ZSCAN26, PSME2,
APBB2, TIMM17A, TSEN2, KIF18B, NDUFS4, RTRAF, MAGI2, ZNF442, ZFP69B, MSRB2, ATG10, TOM1L2, ARHGAP27, HLA-DRA, MRPS18A, GIT2, WDR62, CCND3, OTUB2, EIF4EBP2, WDR20, TMEM41B, ZNF350, MTERF1, CCNK,
COPE, HCN3, INTS13, TMEM168, RFC4, PDE1B, MAP2K2, EIF2D, COMMD8, BLOC1S5, SPCS1, ARF4, TMEM150A, PER2, GGA1, ORC3, TMEM138, GORASP2, TRMT112, GTPBP10, TMT1A, FANCG, PHF20, MED15, ZNF248,
ZNF300, ZNF704, ANO7, LDLR, TMEM200A, TIMM10, RCCD1, SFXN5, HAPSTR1, ZNF461, PPFIBP1, LGR4, XPO1, MRPS15, PSEN2, DPM2, ZSWIM8, EMG1, TGFB1I1, TXNRD1, RPL18A, FXYD6, CYP27B1, STRN4, ERGIC2,
SLC24A1, YWHAQ, GSTA3, OLFML2B, BTBD8, IL23A, ZNF260, MAP4K1, GRIA2, CSNK1G2, HSPA12A, ZNF100, PDCD6IP, SLFN5, PARN, FTSJ3, GFOD2, ZNF430, SPRR3, HMGXB3, DDR1, MCU, CFAP263, RBM17, NSMAF,
KRT8, ARHGEF11, GAL3ST1, CHMP5, PORCN, ALKBH3, PITRM1, MRAS, UBL7, AP3S1, MTA2, TMEM205, RBM10, RLIM, NKX2-1, ATOSB, SUN2, PANK2, SRC, ETS1, TYMP, PLA2G4A, ZNF492, RPS25, BPNT2,
JMJD6, CBFA2T3, GSE1, CCDC88B, WWC1, LRRC8C, DLG3, PAPLN, PPIP5K2, WDR7, ZFYVE26, GGH, RFXAP, CIRBP, APOBEC3G, ALKBH4, KDM4B, MAP2K5, ARHGAP18, BAHCC1, SPC25, UBFD1, ZDHHC11B, SNRPF, ZSCAN9,
TNKS2, CNDP2, WBP2, CCDC47, FAM111B, SPTLC2, GPN1, RPS26, PSTK, TPRKB, MED26, VWA5A, LIG4, ETV4, HMGCS1, ATP6V0A2, PHF13, C12orf57, ZNF552, ABCE1, AURKA, CCDC15, SNTB2, DCAF12, FNBP1L,
VPS9D1, PRPF38A, GFI1B, TXLNA, TMEM256, FBXO38, PPIL6, RPL13, ALKBH2, CCDC28A-AS1, EPHA1, NDUFB7, STX12, TUBG2, ARB2A, ZNF714, CXCL3, SNX29, SGO1, ESPNL, MRPL22, STX8, RUNDC3B, TSACC, PSMB6,
GET1, MAST1, ST3GAL6, ESYT1, KDSR, KIAA0319L, ATP6AP2, SNAP91, RAB8B, RNF19A, CMSS1, ASXL1, CDKAL1, EP400P1, MEF2B, SNX21, PEX19, ZNF652, ZNF729, PARP2, FBXO27, SDK1, CPAMD8, IPO4, KNG1,
DOHH, RGL2, ALDH1A1, QTRT1, TMEM150C, RFESD, RNF26, UBR2, UGT2B10, PAFAH2, TCF25, PDZRN3, ZNF670-ZNF695, ACTN4, KLB, PNMA1, BBLN, SMAD7, SH3RF2, ACTN1, ATF6B, PIP4K2B, ZNF446, MIS12, PDCD10,
E2F8, EPHB4, RPS19BP1, CDH24, GTF2H3, U2AF1L4, STOML2, IMPA2, IL2RB, SAMD10, TUFT1, IL4, SIKE1, EZH1, UQCC6, CEPT1, ELMO2, REXO4, TEX261, UMODL1, FEZF1, DMPK, TAS2R14, EEA1, PHKB,
ZNF329, MICU3, C9orf43, ANKRD35, CASP9, NEDD9, PDSS2, LMOD1, GINS1, SLC22A10, ZNF12, DCC, PPP6R1, SYT3, CRAMP1, ZNF200, EIF4A2, DXO, ZNF20, TBCE, ZNF726, MFSD12, GADD45A, ATP5IF1, EPM2AIP1,
TRAPPC1, RGMB, TRIP12, NRBF2, WDR5B, KCNC3, NDUFA2, RIBC2, FKBP10, INPPL1, BLOC1S5-TXNDC5, MRPS24, ZFC3H1, TOP6BL, STX2, SBF2, KATNIP, FBXL9P, KRTCAP2, GTF2H4, PNKP, MYT1, THAP2, DCN, PPM1G,
CHIT1, TRIQK, FLII, COMMD3, TUBA4A, ZNF429, GPC5, AAMP, TRAV13-1, GGN, TUBB, ZNF563, NDUFA8, RHBDD2, MED30, ANP32E, LMBR1L, ABCB8, SYS1-DBNDD2, JMJD1C, PTGER4, SDHAF3, TAB2, COQ7, GABARAP,
AMTN, SEPTIN4, ERMAP, EEFSEC, GLCCI1, ADAMTS3, SHF, CDCA2, MADD, FAM117A, YWHAG, CHFR, SYPL2, DEGS2, PTDSS1, NKTR, TTLL7, RPS23, ZNF106, RTN4R, PLRG1, ZNF33A, SPTAN1, TMEM17, ATP6V0E2,
KRTAP2-3, PFAS, ITPRIPL2, B3GALNT2, SEMA6A, EFCAB7, DCUN1D5, BBC3, SLC22A23, KLHL26, PPP1R35, GOLGB1, CDK5RAP3, PRR4, PPP1R3F, ADCYAP1, MRE11, SLC17A7, NEK8, DDX10, DAB1, KDM2B, ZNF239, ZNF786, ATP6AP1,
CEP97, TMPRSS4, CDKN2D, FRMD6, RIBC1, FBXL12, ARHGEF25, GDF9, REM2, RRAS2, CHM, IGHV1-3, PRR18, TCF7, APOBEC3D, FBXO24, NELFE, TPGS2, TBC1D12, TFDP2, ZNF285, MED29, TP53BP1, ADAM10, SMAD1,
ADAR, ERVW-1, IGSF9B, FKBP5, CCDC13, SFTPC, VIPAS39, PIAS3, NPHP3, FAM216A, GEMIN8, SWAP70, CRYZL1, MICOS10-NBL1, TIMM17B, ZNF227, ARMH3, MCTS1, NAA30, RPL36A-HNRNPH2, TRUB2, PMM2, TROAP, EFCAB14, RECQL,
RPA3, DYNLRB2, CORO2A, RAB5C, DNAJC30, ANKH, AEN, PCDHB11, DNAJC2, PROSER3, ETS2, XPO6, COG1, SCIN, REP15, TMUB2, PHF19, SLC14A2, DHRS13, MMD, ARHGAP26, HOXA7, HSPA5, BTBD2, TSSK6,
MYO1E, ABTB3, RNF220, ATRX, SMYD3, TENT5A, DHRS7B, ZBTB41, FUZ, DZIP1, PIGU, TACC3, ERICH1, EFNA4, USF3, DEPDC4, UPK2, EIF2B2, SLIT2, TASP1, CEP41, UNK, HYCC2, DOCK4, SEZ6L2,
TMEM184C, FMC1, TBL1X, ID3, DRC8, IGKV6D-41, FANCM, EIF4G1, GVQW3, PRDM9, NSUN3, RPL4, POLR2I, RPS19, NMB, METTL18, RWDD1, SQSTM1, PPP1R15A, TTBK2, HMCN1, TIMM13, PCNX2, DNAJC1, CHAC1,
MKRN1, DUT, NDRG4, INTS9, ITFG1, REXO1, LIN52, BCL2L13, FAXDC2, RAB2B, SRGAP1, TONSL, PRRG4, TRPC1, CREB1, LUC7L2, RAB5A, ZNF585B, GLMP, H2AC7, KRTAP2-4, ATP8A1, SARM1, BORA, ARMC1,
TRBV14, CAMLG, CPNE1, ZNF143, ELP6, WRNIP1, SLC25A28, CNPY4, ZFPM1, ELP5, TRAPPC3, AKTIP, FRG1, LCT, ZNF675, RPL21, NMT1, CACFD1, IL22RA2, RARA, H2BC15, PDP1, GTF3C5, BLTP3A, ZNF391,
PGM2, LRRC28, C3orf38, CCDC198, FASTKD1, CA13, TAFA2, ARMCX6, NRXN3, PC, ANGEL1, DIP2A, OPA1, PNRC2, UBE2G1, GCH1, RBM42, KCTD9, VAPA, ZNF419, ZNF567, C2orf81, STIP1, RPS3A, TUBA1A,
NDUFA12, BARX1, AZIN1, SHB, AZI2, SHMT1, SETX, NRN1L, HSD17B12, CHKA, POC1B, MED27, G2E3, TMEM243, VASP, GABRB3, TIMM23, RPN1, OCIAD1, ZNF449, RCN3, ZNF620, ARID4A, SLC52A3, OSGIN1,
TBC1D1, CHST10, LYRM2, AKR1C2, METTL3, LGALS8, SLC27A1, MED12L, CDCA8, DAAM1, CCK, MICU1, GLI1, TRGV1, EXTL3, PDCD7, FEZ1, TAF6, RBM48, KLHL3, GMPR2, CSTPP1, GATB, DDX21, ACYP1,
CHMP4C, ZNF263, UBE2H, ZFAT, PSKH1, DDX41, DICER1, WDR75, DYNC2I2, TARBP2, EIF4EBP3, CENPN, SMUG1, COPS5, DCAF8, WRAP53, CPT1C, EML2, HYAL3, ODAD3, TERB1, GATAD2A, CEP63, SLC25A11, MATN1,
MTRFR, IFITM2, MYG1, EPHB3, SETD6, ZC3H13, TBC1D23, TMPPE, ACADSB, MYOF, ZDHHC16, OR2I1, ZNF205, CTR9, MAN2C1, ZNF799, TIMM29, RBM28, ACACA, IFTAP, TTLL11, ZNF654, ASPM, LRCH4, SGK3,
ELAC2, TSPAN13, SEZ6, SDHD, TOMM70, ANKRD17, GPR180, RABL3, ELMOD3, ZSCAN16, APEH, EMC4, KLHL24, PRL, OXNAD1, MRPL32, SYNPR, LMAN2, MLF2, ZNF611, NDUFB1, IRAK4, ATP8B4, ANKRD22, RFPL2,
COPS7B, DSEL, SPOCD1, ELMO1, TUBE1, GALM, SPRTN, RPUSD4, IMMT, HSP90AB1, MRPL39, POLR2M, PPP1R12B, EFHC1, DPH5, CHURC1, CYP1B1, ZNF395, LMO1, CSNK2A1, ZC3H6, SPEF2, GPC6, ZNF581, BCL7B,
OSBP, OSR2, NIPAL1, CDH10, PDE1C, CKLF, PUM2, SDR39U1, CRAT, CSMD1, CLK2, OPA3, PDE12, MAP4K3, MTMR14, CDK5, KLHL8, SPCS3, OVGP1, PIGP, BNIP2, KNTC1, C22orf46P, MFF, SLC38A7,
MTDH, NAA20, GRPEL2, SEC16B, BBIP1, KLHDC3, NEK2, HYKK, NNT, TCEAL8, TM9SF3, TRAPPC9, WAC, STAT4, CLCC1, HNRNPH2, RFTN1, ZNF75D, CDON, SUPT6H, UHMK1, GCHFR, MARCKS, RNF111, TMOD1,
PPP2R3B, RP9, STX6, KAT5, SPAG8, WDR37, EIF3H, RCC1, DLGAP5, OCEL1, SAT2, INTS10, PYM1, PPP2R5B, ZNF699, LAMTOR5, SHISA4, ABCD2, LRBA, KPNB1, CPB1, BCHE, NSL1, LCORL, SNRPB2,
PFKFB3, FBXW2, PARVB, IRX5, TNFSF9, NKRF, PRXL2A, BRI3, SUMO2, LIPG, TNFAIP1, TRMT10C, SCRIB, MRS2, CA2, MAVS, ALKBH8, NOTCH3, DIS3L, C21orf91, UPK3A, POLDIP3, LYST, PCNX4, EVPLL,
RPS16, ZNF134, POLN, DISP1, FKBP14, LRRC73, PWWP2A, PARK7, KATNAL2, NPNT, CWC25, GNS, GTF2B, NCOR2, EPHX2, H2AZ2, PRADC1, FAF2, RTBDN, CORO7, MTM1, C2orf42, TIPIN, SLMAP, GALK2,
ATG4C, NMNAT2, MOV10, NKAP, ATG16L1, RANBP10, CSE1L, TLE1, EIF3D, TRAPPC5, RBM12, IDI1, AFTPH, ZNF808, ZNF736, CIT, BMP2, MIIP, SMURF1, DENND2B, ZNF438, BUB3, AASS, MDC1, DSN1,
MYOM1, OPN5, VPS45, RIOX2, SEMA5B, SCN3A, ZNF775, IL34, ACAP1, PSG1, ZNF8, TLCD1, ALG9, CREM, PIK3R3, SLC20A1, FSIP1, H2AC21, G3BP2, TGFB3, RAB33A, EIF3B, PCLO, CPVL, TTC13,
EIF6, TRAPPC4, HOXB8, MITD1, PPCDC, ACSL1, EIF2AK4, GFAP, SYNJ2BP-COX16, PYROXD2, ASDURF, IPPK, TNC, ALK, STARD3NL, C14orf93, CUL2, IFT46, PML, IL3, H3C15, MPIG6B, FOXD1, PRKDC, CSTF2T,
C1GALT1, ZNF789, WRAP73, CISD1, ACSS2, BRF2, SYF2, ZMYM4, RWDD2A, RAB29, MYO9B, RUVBL1, FGD6, NCKAP5L, ATG101, SCN2A, ZKSCAN4, ZNF839, CNTROB, GNAI2, ZNF217, ZNF764, BTD, IVL, IKBKE,
ADORA2A, REXO2, CCDC25, SLC44A4, ZDHHC3, THAP1, ST3GAL5, BRWD1, CDIP1, RGS22, RPP14, PMAIP1, BCAS3, BAD, UPF3A, IFITM3, SNX17, GPNMB, TRIB3, TWIST1, PIGV, PXK, SLC20A2, PITPNM1, SCNM1,
SNRPG, RASAL1, RTEL1, RNF167, MTA3, ITPRIP, NGEF, RPRD1B, C2orf68, EPS8L1, SLC35H1, ANAPC10, ANKRD42, TOX4, MYC, LRRC31, TMEM234, RNF125, CNEP1R1, BBS12, KHK, AVEN, FEM1B, WDR36, DNAJA3,
SMPD2, MTX1, C1QTNF6, ANXA2R, MYO1C, LSM14B, ATG13, ESR2, EFCAB6, FOSL2, TSTD2, HAVCR2, LCOR, GLCE, PLOD2, WASHC5, ZNF805, UBTF, CNBD2, YWHAE, HAS3, PRIM1, HMGN5, KLC2, SMURF2,
ANKRD13C, BLOC1S4, ZNF384, CNKSR1, RUNDC1, HSCB, KLC4, MCEMP1, ZNF639, NDUFA7, ZKSCAN5, MCCC1, PRKD2, PPP2R1A, PSD3, TXNDC12, HBQ1, DIP2C, RXYLT1, ELMOD2, XRCC3, CCNL1, MON1B, PNPLA3, ERGIC1,
ZNF142, SPOUT1, COXFA4L2, RPS18, TAF2, ITGA5, CIART, NIPSNAP1, RAB36, MRPS16, SCG3, HDGFL2, MTSS1, RELN, ALKBH5, TMC1, CUTC, TMEM38A, SHROOM3, LENG1, MST1, DNAH12, ATP5PD, NUDT19, EOLA2,
NAPG, C20orf96, ZNF281, GINS2, UBE2B, PKIB, PRPS1, FDFT1, ZNF155, RSRP1, SPRING, CA11, HTRA2, MEN1, DHRS3, CARNMT1, RNF4, GTSE1, ATP5PB, NR2F1, PKN2, SSX3, CHD1L, SULT2B1, TPD52L2,
PPP1R37, AGPAT5, PPAN, TAMM41, DNAJB2, DEAF1, GPATCH2, DYNC1I2, NUDC, RBMX, USP33, WASHC3, CADM2, MLYCD, SPRYD7, CATSPERD, VWC2L, AGAP2, TRAV41, TRA2A, POLR1F, LYRM7, HROB, QRSL1, RBM25,
FBXO48, HELB, SRSF7, TRBV7-4, ATG14, ERBB2, FAM162A, ADARB1, TMEM125, KLK1, ZNF264, ACTR3B, TMEM14C, SCAPER, IBA57, SLCO5A1, CFL1, PDCL3, EBNA1BP2, EHMT2, RFK, QPCTL, SPTBN4, MRPS30, ZNFX1,
TTL, AP1M2, SF3B5, RAD52, MT2A, EPHA4, PGAM1, ATP1B3, COG5, KIF9, AHCTF1, AP3M2, TRIM9, ARL1, MAST2, GSTO2, TRIM5, DIP2C-AS1, ELOA, SHPK, SETD3, DNALI1, HUS1, ARHGAP21, NME7,
DIAPH1, TPD52L1, PRKAA1, CARD19, GPR52, SLC37A1, BAG6, ADAM15, NADK, RPP40, CPEB4, ZNF821, NUP153, CAGE1, WDFY2, GLYCTK, ZNF221, POU2F1, NUP35, ING4, DCXR, HMGB1, PTPN1, E2F2, ARRDC4,
VWA8, CLNS1A, ZNF84, NUP107, MAPK14, WDR83OS, DELE1, LSM4, DOCK7, TMEM43, ZNF621, SERTAD1, PIN4, RPL35, MARS1, DUSP23, ZNF609, YLPM1, PSMB4, RNF19B, WBP1, CHD4, TMBIM6, GCC2, PLAU,
STMND1, CHTOP, FRMPD2, EMP3, IFT80, SLC38A6, ACAT2, ZNF608, BRPF3, MCC, ACE, PITHD1, LMO7DN, SHLD3, EED, DPP3, THOC5, RCC2, RBL2, ZFYVE9, CFAP276, TMEM102, DNAJC25-GNG10, ZNF530, TFPI2,
RSPH14, C10orf143, UBR5, TRIM11, VSIG10L, KIF13A, EXOSC7, RALYL, SOX11, VWA7, ZUP1, UBAP2L, ZNF665, WIZ, PLPP6, CPS1, CDS2, TDRD3, ABI1, HDLBP, CCDC157, CEP350, POLR2B, CDIPT, RBM7,
RPL37, LY6G5C, UBE4B, SDC4, NR6A1, EIF2B4, H2BC4, PINX1, NPY2R, MRPL30, PHYHD1, ALG11, PRKCB, NAPEPLD, MGAT4C, UBE2D3, SLC26A3, CBY1, SNRPB, PLPBP, NSUN2, PPRC1, NUP62, ATAD5, DEF8,
LANCL1, BORCS8, MCM8, IGSF9, TMEM208, IER3IP1, ITGB8, RETSAT, CEP126, MRPL44, ASB3, TFE3, CAP1, PCMTD2, SORCS1, KCNAB3, L3MBTL1, SLC49A4, ZBTB40, IP6K2, NAA35, AURKB, SCGB2B2, INSL5, RBM18,
CEP128, AVL9, WDR6, UBN1, LAMTOR4, NME5, GORAB, PLPP3, NEUROG1, POGZ, COX16, IKZF2, MAGI1, MTO1, SCYL3, LDHA, ZNF841, ACBD4, GALNT7, ZNF490, GLIPR1L2, STRADB, CREB3L1, ETFBKMT, CRHR1,
ADGRF3, SNX24, CLTCL1, PLEKHA4, HSPBP1, PLEKHG7, ZNF169, GLS, KANSL3, ANKRD54, SLC35F2, FMOD, DLGAP4, TYW1B, GPBP1L1, ABCA4, MAD2L1, KLHL22, TRIM41, TNNI3, FAM227A, SAT1, HILPDA, SMIM28, CITED4,
CYTH2, ZNF589, SCGB1D2, KMT5B, TPRA1, TERF2, INKA2, LRRIQ1, AGGF1, ISY1, NRG4, ZNF229, PPME1, ZNF689, PGM2L1, UCKL1, HDAC1, BRIX1, DHFR2, OGFOD2, ACSBG2, MRPL55, EXOSC6, CTDSP1, SATB2,
PRPF8, TRIM54, HNF1B, ATP5MK, SAMHD1, MRPS5, ARHGEF9, ALKBH7, PRKCG, CCDC106, SSRP1, MEA1, SLPI, MAGEA12, SLC25A18, CHRM3, SPN, POLA2, PDHX, CYCS, H2BC26, PPP1R9B, TOMM20, CLASP2, VPS29,
SYS1, FAM199X, OGN, PSMB7, VPS26B, MPV17, PYDC1, ZSCAN30, KLHDC1, SH3BP5L, CCNI, HUWE1, ZCCHC24, PAX9, TMCC2, RAD21, ANPEP, BORCS5, CCDC71, MZT2A, MRPS23, NTNG1, TTF1, TRIM7, RRP15,
GBA1, DYNLRB1, CLN3, SLC7A8, TBC1D9, LIN7C, TK2, USP2, ZNF511, GMNC, DR1, PGLS, TSPAN3, STEAP1B, PLPP5, TTC33, SULF2, DBNL, NCK1, RCN2, NRDE2, SLC41A1, CPLX2, TINAGL1, ELAVL2,
PRKACA, ZNF774, ATF5, GPR85, PCP4L1, RTN4IP1, IER5L, BLNK, ZNF572, SEMA3C, NIPAL2, MPRIP, RABGAP1L, NPHS1, ZNF275, RAB14, STK35, SPDEF, COX20, CD320, NUTF2, CPNE4, NOSIP, ZNF184, TNRC6C
